oxidoreductase activity, acting on a sulfur group of donors, disulfide as acceptor
Escherichia coli K-12, Gene Ontology annotations

Catalysis of an oxidation-reduction (redox) reaction in which a sulfur-containing group acts as a hydrogen or electron donor and reduces disulfide.

Identifier: GO:0016671
Synonyms: oxidoreductase activity, acting on sulphur group of donors, disulphide as acceptor
Parent terms: is a oxidoreductase activity, acting on a sulfur group of donors
Child terms with annotated genes: phosphoadenylyl-sulfate reductase (thioredoxin) activity (1); peptide-methionine (S)-S-oxide reductase activity (1); protein-disulfide reductase (glutathione) activity (1); peptide-methionine (R)-S-oxide reductase activity (1); L-methionine (S)-S-oxide reductase activity (2); L-methionine (R)-S-oxide reductase activity (2)
Aspect: molecular function
Evidence codes: IEA electronic annotation; IMP mutant phenotype

Genes annotated directly (2):
- msrA (methionine sulfoxide reductase A): enables, IMP PMID:7836279
- msrB (methionine sulfoxide reductase B): enables, IEA

Further genes annotated to more specific terms (4):
bisC, cysH, grxA, msrC
